microRNA set: RXRA
Species: Homo sapiens
Database: miEAA, miRTarBase mature

microRNAs (27):
hsa-miR-128-3p, hsa-miR-1976, hsa-miR-2681-5p, hsa-miR-27a-3p, hsa-miR-3180-5p, hsa-miR-3692-3p, hsa-miR-3940-3p, hsa-miR-423-3p, hsa-miR-4258, hsa-miR-4667-3p, hsa-miR-4722-3p, hsa-miR-4724-3p, hsa-miR-4734, hsa-miR-4769-3p, hsa-miR-486-3p, hsa-miR-488-5p, hsa-miR-520a-5p, hsa-miR-525-5p, hsa-miR-574-3p, hsa-miR-596, hsa-miR-660-3p, hsa-miR-6727-3p, hsa-miR-6747-3p, hsa-miR-6782-3p, hsa-miR-6817-5p,
hsa-miR-7106-5p, hsa-miR-7702
